# xanthine oxidase activity

Organism: Sus scrofa
Source: Gene Ontology annotations
Aspect: molecular function
Evidence codes: IEA electronic annotation

Catalysis of the reaction: xanthine + H2O + O2 = urate + H2O2.

Genes annotated directly (1):
- XDH (xanthine dehydrogenase): enables, IEA

Identifier: GO:0004855
Parent terms: is a oxidoreductase activity, acting on CH or CH2 groups, oxygen as acceptor
